Kinase: CDK5 (cyclin dependent kinase 5)
Organism: Homo sapiens
Source: KEA3, prePPI library
Content: binding partners predicted by PrePPI

Interacting proteins (1686):
AAAS, AAK1, AAMP, AATF, ABAT, ABCA2, ABCF2, ABI1, ABI2, ABI3, ABL1, ABL2, ABT1, ABTB1, ACAP1, ACAP2, ACR, ACSL4, ACTN1, ACTN4, ACTR3, ACTR3B, ACVR1, ACVR1B, ACVR1C,
ACVR2A, ACVR2B, ACVRL1, ADCK1, ADCK2, ADGRB1, ADGRB2, ADNP, ADORA1, ADORA2A, ADRA1B, ADRB2, ADRM1, AGAP1, AGAP3, AGGF1, AGRN, AGT, AIFM1, AIFM3, AIP, AIPL1, AK2, AKAP1, AKAP3,
AKT1, AKT2, AKT3, AKTIP, ALAS1, ALCAM, ALK, ALS2, ALYREF, AMPH, ANAPC1, ANAPC10, ANAPC11, ANAPC2, ANAPC4, ANAPC5, ANAPC7, ANK1, ANKRD54, AP1S1, AP2A1, AP2M1, AP2S1, AP3S2, AP4M1,
APC, APOA1, APOA5, APOE, APP, ARAF, ARF6, ARFGAP2, ARFIP2, ARHGAP17, ARHGAP26, ARHGDIA, ARHGDIB, ARHGDIG, ARHGEF7, ARIH2, ARL2, ARL6, ARL8A, ARPC1A, ARPC1B, ARPC2, ARPC3, ARPC4, ARPC5L,
ARRB1, ARRB2, ARX, ASB6, ASB8, ASCL1, ASCL2, ASF1A, ASF1B, ATAD1, ATG3, ATG5, ATG7, ATL1, ATM, ATOX1, ATP1A2, ATP2C1, ATP5F1B, ATP6V1B2, ATP7A, ATPAF2, ATXN1, AURKA, AURKB,
AURKC, AVP, AXIN1, AXIN2, AXL, B4GALT1, BABAM1, BAG5, BAG6, BAIAP2, BAIAP2L1, BAP1, BARD1, BARHL1, BARHL2, BARX2, BAX, BBS2, BBS4, BCAN, BCAP31, BCAR1, BCAT2, BCKDK, BCL11B,
BCL2, BCL2L1, BCL3, BCOR, BCS1L, BDKRB2, BDNF, BEST2, BHLHE40, BIN1, BLOC1S6, BMPR1A, BMPR1B, BMPR2, BMX, BOP1, BRAF, BRCA1, BRF1, BRF2, BRSK1, BTK, BTRC, BUB1, BUB1B,
BUB3, C2CD5, CAB39, CABLES1, CABLES2, CACNA1A, CACNA1G, CACNB4, CACNG2, CAD, CADPS2, CALB1, CALR, CAMK1, CAMK1D, CAMK2B, CAMK2G, CAMKK1, CAMKK2, CAMKV, CAMTA2, CAPG, CAPZB, CASP3, CASP6,
CAV1, CBL, CCDC88A, CCHCR1, CCKBR, CCNA1, CCNA2, CCNB1, CCNB2, CCNB3, CCNC, CCND1, CCND2, CCND3, CCNE1, CCNE2, CCNF, CCNG1, CCNG2, CCNH, CCNI, CCNI2, CCNK, CCNL1, CCNL2,
CCNO, CCNP, CCNQ, CCNT1, CCNT2, CCNY, CCNYL1, CCNYL2, CCNYL3, CCT2, CCT3, CCT4, CCT5, CCT6A, CCT7, CCT8, CD2AP, CD2BP2, CD44, CDC14B, CDC16, CDC20, CDC23, CDC25B, CDC27,
CDC34, CDC37, CDC42, CDC42BPA, CDC42BPB, CDC42BPG, CDC7, CDK1, CDK10, CDK11A, CDK11B, CDK12, CDK13, CDK14, CDK16, CDK17, CDK18, CDK2, CDK20, CDK3, CDK4, CDK5, CDK5R1, CDK5R2, CDK5RAP1,
CDK5RAP2, CDK6, CDK7, CDK8, CDK9, CDKL1, CDKL4, CDKL5, CDKN1A, CDKN1B, CDKN2A, CDKN2B, CDKN2C, CDKN2D, CDKN3, CELSR1, CELSR2, CEP120, CEP128, CETN1, CETN2, CFL1, CHAF1B, CHEK1, CHEK2,
CHFR, CHMP3, CHMP5, CHN1, CHP1, CHRFAM7A, CHRNA1, CHRNA3, CHRNA4, CHRNA5, CHRNA6, CHRNA7, CHRNB2, CHRNB4, CHST10, CHUK, CIDEA, CILK1, CIT, CKS1B, CKS2, CLK1, CLK2, CLK3, CLK4,
CLN3, CLTA, CLTC, CLTCL1, CNKSR3, CNPPD1, CNR2, CNTN4, COG8, COMT, COPA, COPB1, COPB2, COPS3, COPS5, COPZ1, COQ8A, COQ8B, CORO1C, COX11, CPEB1, CPLX2, CRCP, CRELD2, CRK,
CRNKL1, CRYAA, CRYAB, CSF1R, CSK, CSNK1A1, CSNK1A1L, CSNK1D, CSNK1E, CSNK1G2, CSNK1G3, CSNK2A1, CSNK2A2, CSNK2A3, CSNK2B, CSTB, CTNNA2, CTNNB1, CTNNBIP1, CTR9, CUL1, CUL2, CUL3, CUL4A, CUL5,
CX3CR1, CYLD, CYP11A1, DAB1, DAPK2, DAPK3, DBH, DBN1, DBNL, DCAF13, DCAF7, DCC, DCLK1, DCLK3, DCX, DDB1, DDOST, DDR1, DDR2, DDX18, DDX19B, DDX23, DDX25, DDX27, DDX39A,
DDX39B, DEDD, DENND1A, DGKZ, DHPS, DHX9, DICER1, DIMT1, DLC1, DLD, DLG1, DLG4, DLX1, DLX2, DLX3, DLX5, DLX6, DMBX1, DMPK, DNAJA1, DNAJA3, DNAJB1, DNAJB4, DNAJC5, DNER,
DNM1, DNM2, DOC2A, DOC2B, DOCK7, DOHH, DPH3, DPYSL2, DPYSL5, DRD1, DRD2, DRD3, DRD5, DSCAM, DTL, DTX1, DUSP16, DVL1, DYNLL1, DYNLL2, DYNLRB1, DYRK1A, DYRK1B, DYRK2, DYRK3,
DYRK4, ECE1, ECT2, EDF1, EDNRB, EEA1, EEF2, EGFR, EGR2, EGR3, EHD2, EIF2AK1, EIF2AK2, EIF2AK3, EIF2AK4, EIF2B1, EIF2B2, EIF2B3, EIF2B4, EIF2B5, EIF2S1, EIF3E, EIF4A3, EIF5A, EIF6,
EMD, EMX1, EMX2, EN1, EN2, ENO1, ENO2, ENY2, EP300, EPB41, EPB41L1, EPB41L2, EPB41L3, EPB41L5, EPHA1, EPHA10, EPHA2, EPHA3, EPHA4, EPHA5, EPHA6, EPHA7, EPHA8, EPHB1, EPHB2,
EPHB3, EPHB4, EPHB6, EPRS1, EPS8, ERBB2, ERBB3, ERBB4, ERCC2, ERCC3, ERCC4, ERN1, ERN2, ESPN, ESR1, ESX1, EVI5, EVX1, EXOC1, EXOC2, EXOC6B, EXOC8, EZR, FAF1, FARSA,
FARSB, FASLG, FBXW11, FCER1A, FDPS, FEM1A, FEM1B, FEN1, FER, FES, FGFR1, FGFR2, FGFR3, FGFR4, FGR, FIBP, FIS1, FKBP1A, FKBP1B, FKBP4, FKBP5, FKBP6, FKBPL, FLNA, FLT1,
FLT3, FLT4, FNBP1, FNBP1L, FNTA, FOS, FOXA2, FOXG1, FOXP2, FSD1, FURIN, FUT8, FXN, FYB1, FYN, FZR1, G3BP2, GAB2, GABARAP, GABBR1, GABRA5, GAK, GALNT1, GALNT2, GARS1,
GART, GBP1, GBX2, GCLC, GCLM, GDF10, GDNF, GET3, GINS4, GIPC1, GJD2, GLE1, GLI1, GLI2, GLI3, GLO1, GLRA1, GLUD1, GM2A, GNA11, GNA12, GNA13, GNAI2, GNAI3, GNAO1,
GNAQ, GNAT3, GNB1, GNPAT, GOLGA4, GOPC, GOSR2, GOT1, GOT2, GPANK1, GPN1, GPS1, GRAP, GRB10, GRB2, GRIN1, GRIN2B, GRIN2D, GRIN3A, GRK1, GRK2, GRK4, GRK5, GRK6, GRM2,
GRPEL1, GSC, GSK3A, GSK3B, GSN, GSTM3, GSX1, GSX2, GTF2B, GTF2H2, GTPBP4, GYS1, H1-0, H1-5, H2AZ1, H2AZ2, H2BC10, H2BC11, H2BC12, H2BC15, H2BC17, H2BC21, H2BC3, H2BC9, H3-3A,
H3-4, H3-5, H3C1, H3C13, HBP1, HCCS, HCK, HCLS1, HCRT, HDAC1, HDAC11, HDAC2, HDAC3, HDAC4, HDAC6, HECTD1, HES1, HES3, HESX1, HGS, HHEX, HIP1, HIPK1, HIPK2, HIPK3,
HLX, HMGB1, HMGB2, HOMER1, HOPX, HOXA1, HOXA13, HOXA2, HOXA5, HOXA7, HOXB1, HOXB13, HOXB2, HOXB8, HOXC10, HOXC11, HOXC4, HOXD10, HOXD3, HOXD4, HOXD9, HRAS, HRH3, HRK, HSD17B4,
HSP90AA1, HSP90AB1, HSPA4, HSPA5, HSPA8, HSPA9, HSPD1, HSPH1, HTR1B, HTR2A, HTR6, HTRA2, HTT, IBTK, ICMT, IFNG, IGF1R, IGFBP5, IGSF8, IGSF9, IKBKB, IL10, IL12B, IL1A, IL1B,
IL1RAPL1, ILK, ING4, ING5, INPP5J, INPP5K, INPPL1, INSR, INSRR, INVS, IRAK1, IRAK3, ISL2, ITGB1BP1, ITGB3, ITK, ITSN1, JAK1, JAK2, JAK3, JUN, JUP, KALRN, KAT2A, KATNB1,
KCNK1, KCNQ1, KCNQ4, KDR, KHDRBS1, KIF23, KIF26B, KIF5C, KIT, KLF7, KLHL1, KMT2A, KPNA1, KPNA5, KPNA6, KRAS, LAMTOR2, LAT, LAT2, LATS1, LATS2, LCK, LCP1, LDB1, LEF1,
LGI3, LGI4, LHX1, LHX4, LHX5, LHX6, LHX8, LIG4, LIMA1, LIMK1, LIMK2, LIN7A, LIN7B, LLGL1, LLGL2, LMNA, LMO4, LMTK1, LMTK2, LMTK3, LMX1A, LMX1B, LRP8, LRRK2, LSG1,
LXN, LYN, MAD2L1, MAD2L2, MADD, MAFG, MAK, MAN2B1, MAP1B, MAP2, MAP2K1, MAP2K2, MAP2K3, MAP2K5, MAP2K6, MAP2K7, MAP3K1, MAP3K10, MAP3K11, MAP3K12, MAP3K13, MAP3K2, MAP3K20, MAP3K21, MAP3K3,
MAP3K4, MAP3K5, MAP3K6, MAP3K7, MAP3K9, MAP4K1, MAP4K2, MAP4K3, MAP4K4, MAP4K5, MAPK1, MAPK10, MAPK11, MAPK12, MAPK13, MAPK14, MAPK15, MAPK3, MAPK6, MAPK7, MAPK8, MAPK8IP1, MAPK8IP2, MAPK8IP3, MAPK9,
MAPKAPK2, MAPKAPK3, MAPKAPK5, MAPRE1, MAPT, MARK2, MARK4, MAS1, MAST1, MAST2, MAST3, MAST4, MATK, MAX, MAZ, MBP, MBTPS1, MCM2, MCM5, MEF2A, MELK, MEN1, MEOX2, MERTK, MFN2,
MIA3, MIB1, MIB2, MIF, MINK1, MIR9-1HG, MIXL1, MKKS, MKNK2, MKX, MLH1, MLLT1, MLST8, MLX, MMP14, MMS19, MNX1, MOCS3, MORC3, MPP1, MRE11, MSH2, MSH6, MSX1, MTOR,
MTPN, MUL1, MUSK, MXI1, MYC, MYCBP2, MYL6B, MYLIP, MYLK2, MYO16, MYRF, NAA10, NAB1, NAB2, NADSYN1, NAP1L1, NAP1L4, NAPA, NAV1, NBN, NCBP1, NCBP2, NCDN, NCF1, NCK1,
NCK2, NCKIPSD, NCOR2, NCS1, NDEL1, NDFIP1, NDFIP2, NDN, NDUFAF3, NDUFS3, NDUFS4, NDUFV2, NECTIN1, NEDD4, NEDD4L, NEDD8, NEFH, NEK1, NEK11, NEK2, NEK3, NEK4, NEK6, NEK7, NEK9,
NES, NETO1, NEUROD1, NEUROD2, NEUROG2, NEUROG3, NF1, NF2, NFASC, NFKBIA, NFKBIB, NFKBIE, NFKBIL1, NHERF1, NIM1K, NKX2-1, NKX2-2, NKX2-3, NKX2-5, NKX2-6, NKX2-8, NKX6-1, NLE1, NLK, NLRP12,
NLRP3, NME1, NMNAT1, NOB1, NOTCH1, NOTCH2, NOTCH3, NOTCH4, NPHP1, NPHP4, NPLOC4, NPTN, NPY5R, NQO1, NR0B1, NR1H2, NR1H3, NR2F2, NR2F6, NR4A2, NR4A3, NRAS, NRBP1, NRBP2, NSF,
NSFL1C, NTN1, NTN3, NTRK1, NTRK2, NTRK3, NUAK1, NUAK2, NUBP2, NUDC, NUDT4, NUMB, NUMBL, NUP133, NUP214, NUP42, NUTF2, NXF3, NXT1, ODF1, OGA, ONECUT1, ONECUT2, OPRD1, OPRM1,
ORC6, OTP, OTUB1, OTX2, OXSR1, OXT, P2RY1, P2RY2, PA2G4, PABPN1, PACSIN1, PAFAH1B1, PAK1, PAK2, PAK3, PAK4, PAK5, PAK6, PAN2, PARD6A, PARD6B, PARK7, PASK, PAX6, PAX7,
PBK, PC, PCLO, PCNA, PCSK9, PDE1B, PDGFRA, PDGFRB, PDIA3, PDIA4, PDLIM5, PDPK1, PDPK2P, PDX1, PEA15, PEBP1, PENK, PES1, PEX1, PEX10, PEX13, PEX14, PEX19, PEX2, PEX5,
PEX5L, PEX7, PFDN6, PFKM, PHAX, PHKG1, PHKG2, PI4K2A, PICK1, PIGT, PIGU, PIH1D1, PIK3R1, PIK3R2, PIK3R3, PIM1, PIM3, PIN1, PINK1, PIP5K1C, PITPNM1, PITX1, PITX3, PKDCC, PKIA,
PKM, PKMYT1, PKN1, PKN3, PKNOX1, PLAT, PLCB1, PLD1, PLD2, PLEK, PLEKHA7, PLK1, PLK2, PLK3, PLK4, PLP1, PLPPR4, PLS3, PLXNA3, PMCH, PMP22, PNCK, POLA2, POLD1, POLR2E,
POLR2J, POMK, POU3F1, POU3F2, POU3F3, POU3F4, POU4F1, POU6F2, PPARA, PPARG, PPFIA3, PPIL2, PPM1G, PPME1, PPP1CA, PPP1R12A, PPP1R12B, PPP1R13B, PPP1R16A, PPP1R1B, PPP1R2, PPP2CA, PPP2CB, PPP2R1A, PPP2R5C,
PPP2R5D, PPP3CA, PPP5C, PPT1, PRAM1, PRDX1, PRDX2, PRDX3, PRKAA1, PRKAA2, PRKAB1, PRKACA, PRKACB, PRKACG, PRKAG1, PRKAR1B, PRKAR2A, PRKAR2B, PRKCA, PRKCB, PRKCD, PRKCE, PRKCG, PRKCH, PRKCI,
PRKCQ, PRKCZ, PRKD2, PRKD3, PRKDC, PRKG1, PRKN, PRKX, PRKY, PRLR, PRMT5, PRNP, PROK2, PROP1, PRP4K, PRPF19, PRRX1, PSEN1, PSEN2, PSKH1, PSMA1, PSMA2, PSMA3, PSMA4, PSMA5,
PSMA6, PSMA7, PSMB1, PSMB10, PSMB2, PSMB3, PSMB4, PSMB5, PSMB6, PSMB7, PSMB8, PSMB9, PSMC1, PSMC2, PSMC3, PSMC4, PSMC5, PSMC6, PSMD1, PSMD10, PSMD11, PSMD12, PSMD13, PSMD14, PSMD2,
PSMD3, PSMD4, PSMD6, PSMD7, PSMD8, PSMD9, PSME1, PSME2, PSME3, PSMF1, PSMG1, PTEN, PTK2, PTK2B, PTK6, PTP4A1, PTPA, PTPN11, PTPN2, PTPRF, PTPRM, PURA, PUS3, PXK, PXN,
PYGO2, RAB11A, RAB14, RAB18, RAB26, RAB27A, RAB27B, RAB31, RAB3A, RAB3C, RAB3D, RAB4A, RAB5A, RAB5C, RAB6A, RAB6B, RAB6C, RAB7A, RAB8A, RAC1, RAC2, RAC3, RAD23A, RAD23B, RAD50,
RAD51, RAD54L, RAE1, RAF1, RALA, RALB, RAN, RARB, RASA1, RASGRF1, RAX, RB1, RBBP4, RBM15B, RBM22, RBX1, RCC1, RELA, RELN, RERE, RET, RHOA, RHOB, RHOC, RHOG,
RHOQ, RHOT1, RHOT2, RIC8A, RIMS1, RIMS3, RIN2, RIN3, RIOK1, RIOK2, RIPK1, RIPK2, RND3, RNF10, RNF139, RNF167, RNF25, RNF32, RNF4, RNF5, RNF7, ROBO1, ROCK1, ROCK2, ROR1,
ROR2, RORA, ROS1, RPA2, RPE, RPGRIP1L, RPH3AL, RPL24, RPL34, RPS15, RPS26, RPS6KA1, RPS6KA2, RPS6KA3, RPS6KA4, RPS6KA6, RPS6KB1, RPS6KB2, RPS6KC1, RPS6KL1, RTN4, RUVBL1, RXRG, RYK, RYR1,
S100A13, SAMM50, SART1, SATB2, SBDS, SBK1, SCAMP5, SCAP, SCARF1, SCFD1, SCN8A, SCO1, SCRIB, SCYL1, SCYL2, SCYL3, SDC2, SDF4, SEC13, SEC24A, SEC61A1, SEC61B, SEH1L, SEPTIN7, SERGEF,
SET, SF3A1, SF3B3, SFN, SGSM3, SH2B2, SH2D2A, SH3BP4, SH3GL1, SH3GL2, SH3GL3, SH3KBP1, SHB, SHC1, SHC3, SHH, SIK1, SIK2, SIK3, SIRT1, SIRT2, SIX1, SIX2, SIX4, SKI,
SKP1, SLC24A2, SLC6A1, SLC9A9, SLIT1, SLIT2, SMAD1, SMAD3, SMAD4, SMAD7, SMAD9, SMARCA4, SMC1A, SMG5, SMG7, SMO, SMPD1, SMPD3, SMURF1, SNAP25, SNCA, SNPH, SNRPD2, SNRPD3, SNTA1,
SNUPN, SNX1, SNX17, SNX2, SNX3, SOCS1, SOCS2, SOCS3, SOCS5, SOCS6, SOD1, SORBS1, SOX1, SOX10, SOX11, SOX2, SOX8, SPEG, SPTAN1, SPTBN2, SQSTM1, SRC, SRCIN1, SRI, SRMS,
SRP14, SRP9, SRPK1, SRPK2, SRSF1, SRSF10, STAM, STAM2, STAMBP, STAR, STAT1, STAT2, STAT3, STAT5A, STAT5B, STEAP2, STIP1, STK11, STK16, STK17B, STK24, STK25, STK3, STK32B, STK32C,
STK35, STK38, STK38L, STK39, STK4, STK40, STRADA, STRADB, STRN, STUB1, STX10, STX12, STX1A, STX1B, STX2, STX4, STX5, STX7, STXBP1, STXBP2, STXBP3, STYK1, SUB1, SUFU, SUMO1,
SUMO2, SUPT4H1, SYK, SYN1, SYNGR1, SYNJ1, SYNJ2, SYP, SYT1, SYT7, SYT9, TACC3, TACR1, TACR3, TAF1, TAF6, TAFAZZIN, TAOK1, TAOK2, TAOK3, TBCE, TBCK, TCF7L2, TCP1, TEC,
TESK2, TFAP2A, TGFB1, TGFBR1, TGFBR2, TH, THOC1, THOC3, THOC5, THOC6, THRA, TIE1, TIMM17B, TIMM50, TLK1, TLN1, TLX2, TMED10, TMEM94, TNIK, TNK1, TNK2, TNKS, TOMM22, TOMM40,
TONSL, TOR2A, TP53, TP53BP2, TP53RK, TP73, TPT1, TRAF2, TRAF4, TRAF6, TRAP1, TRAPPC2L, TRAPPC3, TRAPPC4, TRIB1, TRIB2, TRIB3, TRIM28, TRIM36, TRIP10, TRMT1, TRMT1L, TRPA1, TRPV6, TSC1,
TSC2, TSG101, TSPAN17, TSSK2, TSSK6, TTBK2, TTK, TTLL1, TUBA1B, TUBA1C, TUBB, TUBB2B, TUBB3, TUBB4B, TUBG1, TULP1, TXK, TXN, TXN2, UACA, UBB, UBC, UBE2A, UBE2C, UBE2D1,
UBE2D4, UBE2E1, UBE2F, UBE2I, UBE2M, UBE2N, UBE2S, UBQLN1, UBXN1, UBXN2B, UCHL1, UFC1, UGT8, UHMK1, ULK1, ULK2, ULK3, UNC119, UNC13D, UNC5A, UNCX, UPF1, UQCC2, UQCRC1, USE1,
USF1, USP14, USP2, USP21, USP33, USP39, USP4, USP46, USP5, USP7, VAMP3, VAMP7, VAV1, VAV2, VAX1, VAX2, VBP1, VCP, VDAC1, VEGFB, VPS28, VPS29, VPS33B, VPS35, VPS4A,
VRK1, VRK2, VRK3, VSX1, VTI1A, VTI1B, WAS, WASF1, WASL, WDR46, WDR48, WEE1, WFS1, WIPI2, WNT7A, WWP2, XPO1, XPO6, XPO7, XRCC4, XRCC6, YBX3, YES1, YWHAB, YWHAE,
YWHAG, YWHAH, YWHAQ, YWHAZ, ZAP70, ZDHHC15, ZEB2, ZFHX3, ZFPM2, ZNF488, ZNHIT1
